# GO0043408 regulation of mapk cascade

Organism: Mus musculus
Source: miEAA, miRWalk GO mature

microRNAs (10):
- mmu-miR-149-5p
- mmu-miR-181a-5p
- mmu-miR-19b-3p
- mmu-miR-206-3p
- mmu-miR-223-3p
- mmu-miR-301b-3p
- mmu-miR-324-3p
- mmu-miR-340-5p
- mmu-miR-7b-5p
- mmu-miR-9-5p
